WAY-646469
Homo sapiens, Probes & Drugs

Targets (4):
- RORC (RAR related orphan receptor C): biochemical pActivity 5.55
- SMN1 (survival of motor neuron 1, telomeric): biochemical pActivity 7.75
- POLB (DNA polymerase beta): biochemical pActivity 6.75
- ATM (ATM serine/threonine kinase): biochemical pActivity 5.05
